Cell type: Cajal-Retzius cells, Brain
Species: Pan troglodytes
Database: singleCellBase
Papers: Single-cell-resolution transcriptome map of Human, chimpanzee, bonobo, and macaque brains
Tissue: Brain

Markers, PMID 32424074 (1):
- RELN (reelin)
